# molecular_function (part 1 of 3)

Organism: Mus musculus
Source: Gene Ontology annotations
Aspect: molecular function
Further genes annotated only to more specific terms: 17685
Evidence codes: IEA electronic annotation; ND no data

A molecular process that can be carried out by the action of a single macromolecular machine, usually via direct physical interactions with other molecular entities. Function in this sense denotes an action, or activity, that a gene product (or a complex) performs.

Genes annotated directly (1):
- Mir105 (microRNA 105): enables, ND; IEA

Genes annotated directly: enables, ND (6516):
Speer4e2, Xlr3b, Xlr4b, Plekhh3, Zfp830, Erich6b, Gm16275, Sap30bpos, 9630028I04Rik, Lyrm2, D830030K20Rik, Gm14174, Adck2, Pramel5, Mfsd11, Sbpl, Golim4, Gm3402, Ociad2, Nxpe2, Tmem273, Gm16006, Snn, Spata31f1e, Gm12065,
Gm8947, A730085K08Rik, Iqcc, Tmem81, Snord13, Hhipl1, 4930517M08Rik, Iglc3, 3830403N18Rik, Gtf3c4, Gimap6, Gm13376, Plcxd2, Cep104, Fam185a, Gm15489, Nt5el, Lysmd4, Egfem1, Gm2018, A930041C12Rik, D930020B18Rik, 4732491K20Rik, Scgb2b27, A930015D03Rik,
Gm16156, Garem2, Mrgbp, D330050I16Rik, Clec2l, 1700122O11Rik, AI413391, 1700030A11Rik, Gm568, Ndufc1, Ermard, Myocos, Klhl38, Tbc1d19, Gm16315, Mtfr2, Arhgap15os, Pramel30, 4933436I01Rik, Slx4ip, Vwa8, 2010106E10Rik, Gm12522, Gm15503, Vmn1r158,
Tex13b, Fsd2, Smim19, Sertad4, Gm17745, Sdk2, Gm12278, Ccdc34, 4933433G19Rik, BC006965, Btbd35f16, Fam193a, Gm10007, Ska3, Lce1b, Pnma2, Gm11583, Cimap1c, Gm11948, Scgb2b21, 4930470G03Rik, Strn4, Gm12150, Cwf19l2, Lce1m,
Pramel40, Wdr73, Ccdc160, A130010J15Rik, Gm13619, Copz1, Prr23a4, Potefam3a, Gm12678, 9430014N10Rik, 1700014F14Rik, Morn5, Mamld1, Megf6, 4930442L01Rik, Erfl, Gm15339, Zswim3, Tmem144, Gm10646, Gm12298, Gm14344, 2500004C02Rik, Mup5, Crybg2,
Gpr82, Gm15518, Haus2, Gm13565, Foxl2os, Msmb, Gm13954, Snord100, Tmem196, Rhox7b, Samt2b, 1700017I07Rik, Cldn34d, Gm6277, 7420700N18Rik, Ccdc27, Gm14144, Fam90a1b, Gm7544, Tnk2os, Gm15232, 4930448D08Rik, Zfp839, Ovca2, Gm13582,
Potefam3d, Cfap418, Gm15749, 4930579D09Rik, Usp46os1, Gm15050, Yipf5, Cypt3, 3300002P13Rik, Gm6559, Zfp831, Krtap10-21, 1700025B11Rik, Gm13869, 1700108J01Rik, Gm11467, Coa8, 4930480M12Rik, Gm11195, Ceacam13, Gm10280, Tsen15, Muc21, Gm11529, BC016579,
Gm12576, Tmem186, Poc1a, Fam193b, Pnrc1, Themis3, Tmem179, Gm15721, Gm15298, Glt1d1, Glrp1, 4933411K16Rik, 5430402P08Rik, Ier3ip1, Actl9, Fam149a, 1700025D23Rik, BC035044, Gm5432, Gm12801, B3glct, Fam24b, Gm10535, 1700066C05Rik, Ccdc121rt2,
5430437J10Rik, Mms22l, Gm12273, Gm15392, Cdv3, Smc5, Gm14271, Gm11192, Gm16540, Lce3a, Gm14696, Gm12681, Insyn2b, Cfap91, Atp23, Ccdc13, Myo15b, Gm15810, Snord1c, 6230400D17Rik, Ints5, C130083M11Rik, Gm15491, 4631405J19Rik, Vmn1r63,
Gm11586, Asb8, Ccdc71, Cdr2, Gm16299, Zfp575, Msantd5f9, Gm12207, Pgcka1, Gm16367, Krtap4-25, Spata17, Uqcc5, Vmn1r223, Gm13299, 4930578N18Rik, Frmpd1, D730050B12Rik, D530037P16Rik, Dhrs1, 4933417E11Rik, Kctd15, Siglecl1, Tmcc3os, Zmynd12,
B930082K07Rik, Gm11274, Rwdd2a, Gm13205, Garin5a, Cldn23, 1700022H16Rik, Marchf9, Ms4a19, Mospd2, Ccdc178, Sirpb1a, Ndrg3, Gm11755, Tas2r131, Ss18l2, Rptoros, Magea13, Gm16118, Oog4, Gm14340, 4930433N12Rik, Pramel25, Pramel47, Gm14320,
Tmem169, 1700112H15Rik, Kis2, Csmd1, Snx29, Mup7, Gm16033, Cep19, Fhip1a, Saal1, 4930473O22Rik, Ccdc39, 1600014C23Rik, Krtap12-1, Prrc2b, 1700012D01Rik, 4930579P08Rik, Nlrp4c, Zmynd19, Gm11986, Scgb1b10, Gm11697, Gm10732, 9130209A04Rik, 4930511M18Rik,
Hpcal4, Nhlrc2, 4930500L23Rik, Gm15114, Pard3bos3, Lrrc18, Gm15241, 4930523O13Rik, 4930523C07Rik, 3200001D21Rik, A830031A19Rik, Igsf23, Krtap10-23, Smim8, Pcdhac2, Surf2, Tmem19, Gm15912, 9130015L21Rik, Rnu5g, Eva1a, Pwwp4c, Csmd2, Galnt17, Spata3,
Snora15, Ost4, 2610020F03Rik, Srrm3os, Smim10l2a, Gm16059, Mageb2, Gm3629, Gm11201, Herc1, 4930509K18Rik, Jhy, Txndc16, Cabcoco1, Gm15485, Gsdmc4, Trav13-5, Cep95, Krtap6-2, Snora73a, Gm4181, Gkn2, Gm11269, Gm15687, Phf3,
Gm12088, Snord14a, Adap2os, Ssc4d, Mfsd6l, Aaas, Plac8l1, Acbd6, Gm13264, Tmbim7, Krtap3-1, Defb35, Hemk1, 1700006F04Rik, Dnmt3bos, Mospd1, 4930537H20Rik, Tex13c3, Erich5, C230021G24Rik, Rimoc1, Anapc15, Tmem131, Ccdc198, Fsd1l,
Gm13063, 2010109A12Rik, Snora26, Ccdc28a, Fbxw26, Tmco6, 1700027F06Rik, 1700124M09Rik, Fam89a, Bltp2, Lsm14b, 4930430F21Rik, Ccdc152, Gm6249, Iffo1, Tpgs2, Gm10115, Lrrc47, 4931419H13Rik, Krtap10-30, Acyp2, BC005537, Zbbx, Gm11636, Fam161b,
Gsg1l2, Trav4-4-dv10, Zpbp2, A830082N09Rik, 9330159F19Rik, Thsd7b, Gm15759, Srrd, A330035P11Rik, Gm12325, Defa38, Cdca3, Lypd8l, 4930511O05Rik, Arl16, Gask1a, Mroh6, Gm9918, Ccdc138, Gm15856, Tmem222, Coa7, Galnt12, 4930562A09Rik, Fam117a,
1700018A23Rik, Krtap20-20, Oxld1, Parvaos, Gm12120, Gm11538, A230056J06Rik, R3hdm1, Fhad1os2, 1700007F19Rik, Cep126, Gm15499, Tex13a, Gm12840, Gm11493, Gm10522, Higd1b, Gm13780, 4933427D14Rik, Gm16116, Gm12911, Gm16282, Gm4224, Cgref1, Pinlyp,
A930014E10Rik, Ccdc192, Gm13598, 1110058D11Rik, Efcab3, Gm13291, Wdr31, Gm2888, Gml, Ift122, Mdga1, Fsaf1, Aamdc, Pimreg, 4933409D19Rik, Bacc1, Gata5os, Gm16229, Ect2l, Etnppl, B020018J22Rik, 2310033P09Rik, Gm13021, Ints4, 4930589P08Rik,
Gm8179, Matcap2, Clec1a, Amy2a1, Gm16170, Cfap298, Gm5617, Epsti1, Fam124a, 5330439B14Rik, A630075F10Rik, Asb6, Gm14207, Phxr1, Gm12265, Hoxc12, 1700054K02Rik, Emx2os, Tatdn2, Tma16, Gm14260, Vmn1r57, Gm16337, Maats1os, Pierce2,
Gm16295, Clasrp, Snora47, Gm14262, Klhdc4, 4921508D12Rik, Tmem223, E030003E18Rik, Ap1s3, Fbxw21, Gm14487, Vaultrc5, Gm16094, Krtap4-27, Gm16185, 4930528A17Rik, Zwilch, Gm12705, Spata31d1b, Gm13794, 1700025O08Rik, Ino80e, A930018P22Rik, Snord53, Gm16121,
Cgrrf1, 1700109K24Rik, Gm13558, Mir1a-1hg, Zfp414, Apol10b, Pcdhga11, Snord32a, Cox14, BC004004, 1700029F12Rik, Cldnd1, Krtap9-21, Myh15, 1700021G15Rik, Ceacam11, Gm14546, 1700015O11Rik, Snord72, Gm10445, Gm11773, 2310026L22Rik, Vmn1r88, Gm12320, Fam234b,
Gm13133, Gm16043, Rapgef4os3, Snord34, Samd15, Spag11a, 1110020A21Rik, Tmem44, 4930509E16Rik, BC039966, Pmis2, Tmem53, Gm16548, Igsf6, Gm14317, AV356131, Snhg18, Ankrd53, Gm14641, Snora30, Tex48, 6720483E21Rik, Gm10865, Fam221a, Gm15939,
1700010K24Rik, Snx22, Msantd3, Gm11992, Ssr4, Pla2g10os, Gm16243, Tmem234, Sh3tc1, Snord52, Krtap19-2, Tmem106c, Gm11205, Scart2, 4930413F20Rik, Fam117b, Tm9sf1, Gm15629, Agfg2, 4930480E11Rik, Tmem42, Gm13974, Cldn34c5, 1700030K09Rik, Krtap24-1,
Gm16142, Gm3573, Lins1, 4930563F08Rik, Cd200l1, Gm11775, Mfap3, Stpg3, Tex22, Lypd11, 5730437C11Rik, Gm14055, Morn2, Tecpr2, Glyatl3, Myct1, Gm15557, Ndufa12, Gm10165, Gm5114, Gm14003, Phyhipl, AI450353, Fbxo30, Arhgef33,
Cypt2, Krtap10-28, Hmgb4os, Ankdd1b, Nxpe5, Gm10790, Gm11766, Fam217a, Opa3, 1110002O04Rik, Scgb1b19, Ccdc121rt1, Gm13373, Lypd2, Morn1, Arrdc2, 2810405F17Rik, 4933404I11Rik, Bbof1, B130034C11Rik, Tdrd5, 4930548J01Rik, Iqck, 4930467K11Rik, Trav7d-4,
Ap5z1, Dlx6os2, 1700021N21Rik, Frat2, Ccdc77, Nipsnap3b, Gm16189, Tigd2, Gm15640, Tsbp1, A630031M04Rik, 4930502E09Rik, Pramel42, Msantd2, 9430021M05Rik, Lcn6, Gm12023, Gm10277, Atxn7l1os1, Garin4, Gm16231, Gm14285, 4930527B05Rik, Ifitm10, Gm13594,
Gm15851, Slmapos2, 1190028D05Rik, Srek1, Bcl2l15, 1700036O09Rik, Brwd3, Gm12462, Spata21, Smim30, Scarna3b, Gm12064, Gm11190, Ankfn1, Xkrx, Tsga8, Gm13656, Gm12000, 4930579K19Rik, 4930511A08Rik, Gm15904, AU022754, Ints3, Mxra8, 2310030A07Rik,
4930504D19Rik, Gm13180, Gm12763, Zcchc7, Mcemp1, Gm6507, BC039771, Muc3a, Krtap19-4, Tceanc, 1700037F24Rik, Gm16310, Slc35f4, Magea1, Shisal1, Gm15713, 4930573O16Rik, Gm16508, Ccdc92, 1700031F05Rik, Rusf1, Fam222a, Gm15234, Yipf4, Vmn1r101,
1700061N14Rik, Cimap1b, Trcg1, Ahnak2, Tmem252, Mucl1, Lyrm7os, Vpreb3, Ppp1r21, 4930545H06Rik, 4930591A17Rik, 1810030O07Rik, 5530601H04Rik, 4930447J18Rik, Efcab15, Resp18, Gtpbp6, Gm867, Gm12690, Rtkn2, Hsdl1, Gm15689, Gm12066, Cdin1, Fam13b,
4930557F10Rik, Gm4651, Tspan2os, Gm11548, 4930524B17Rik, 2310026I22Rik, Cimap1d, Ttc39d, A630023A22Rik, Nrsn1, 4930444F02Rik, Gm10398, Cnot11, 4930518P08Rik, Pramel3a, Gm11899, Gm15128, Gm16225, 1700069P05Rik, 8030423F21Rik, Cops9, Gm13496, AI837181, Sft2d1, Timd7-ps,
Fbxo41, Gm11280, A930001A20Rik, Wfdc8, 1700012D16Rik, Gm15734, Phxr4, Krtap12-21, Slc68a1, Pcdhga6, 5430431A17Rik, Plekhs1, Chic2, 1700072B07Rik, BC025920, Spata31d1d, Gm12474, Vmn1r257, Gm10512, Vwc2, Tm9sf2, Cwc25, 4933429O19Rik, Tspan2, A930019D19Rik,
Pcdhga4, Hemgn, Gm14104, Ldlrad2, Mansc1, Rex1bd, Gm15656, Tmco5b, F630111L10Rik, Brd10, Gm1043, B230303O12Rik, Shisal2a, Ubtd1, Cibar2, 4833439L19Rik, Gm12395, Odaph, 9230009I02Rik, 1700001O22Rik, Spats2l, Drc3, Gm10614, Gm8220, Sebox,
Proca1, Golga1, Tspan8, Spata9, Snora65, Fbxw16, Narf, Gm12970, Gm14493, Mtx3, Hcfc1r1, Pnpla1os, Krtap13-23, Thyn1, 4933412E24Rik, Msantd5f3, Ccdc174, Gm16211, Galnt14, Bcas1os2, Fam13a, Krtap16-1, Gm15849, Btbd35f15, 4930520M14Rik,
Gm11817, Mcfd2, Aard, C130050O18Rik, Mroh4, 9330162012Rik, Clec18a, Gm10822, 5330439K02Rik, Vmn1r142, Btbd16, Gm833, Gm11685, Heca, Hdhd5, Gm14064, 1700039E22Rik, Gm12480, Rhpn2, 1700007M16Rik, 4930565N06Rik, Vmn1r128, Mageb11, Cstpp1, Dcaf12l1,
Snord4a, Gm4598, Gm1322, Tsr2, B230312C02Rik, Tmem128, Gm13380, Gm16208, Tmem200b, Gm4473, Gm16237, Gm16178, Zfr2, Gm6936, Gm13853, Ly6g6f, Gm12195, Smim5, 4930556G22Rik, Gm11861, Eapp, Tmem161b, Gm15813, Nemp2, Prr33,
Commd8, Igkj2, Gm12319, Trav7-5, Stk35os1, 4930401G09Rik, Ccdc81, Cfap100, 1700049E22Rik, Gm15245, 4930579G24Rik, Spmip5, Tmem220, 4933412O06Rik, Gm12709, 4933402J07Rik, Exosc5, 4930402C01Rik, Fbrsl1, 4933430I17Rik, 4930555B11Rik, Gpr153, Vps13b, 4930579H20Rik, 2310022B05Rik,
Tmem179b, Mro, Nkapd1, Gm8159, Mrpl35, Shld1, Gm11683, Tbccd1, Clptm1, Gm13905, 4930487D11Rik, Cfap299, Mup2, 1700120B22Rik, Gm12589, Rtl1, 4930417O22Rik, Sympk, Spaca7b, Gm11551, Cldn22, Tmem212, Gm12946, Svs6, Gm14505,
Bcl7a, Gm14565, Tmem87b, Gm11520, Scgb1b30, Gm14205, Gm9530, Flywch2, Gm11228, Gm16192, Dipk2b, Erich2os, Asphd1, Potefam1, Asb3, Vmn1r204, Samd3, Gm15582, Gm13889, Bpifb3, Tango2, Gm14222, C130073F10Rik, Gm15589, 1700011C11Rik,
Gm15511, Synrg, 1600025M17Rik, 4930563M20Rik, Rapgef3os1, Gm12144, Uqcc1, Gm10532, 4732490B19Rik, Tvp23b, 9230116N13Rik, Gm11722, 8430423G03Rik, Lrrc20, Fbxw10, Gm5796, Gm13026, Nkapl, Amigo2, Smim13, AY358078, Lysmd3, Krtap4-13, Tmem208, Prr23a1,
4932422M17Rik, Wdr24, Dmwd, Cphx1, Gm10851, 4930597O21Rik, 4930579F01Rik, Gm14618, Ttc17, Trav13n-4, Trav9n-4, 4930448A20Rik, Spata45, Gm12505, Scgb3a1, Tprg1, Zfp33b, 4930533I22Rik, Gm4665, Adgrf5, Ccdc18, AY074887, Fam32a, 4930567H17Rik, Mageb18,
1700072O05Rik, 2810402E24Rik, Ankrd35, 1700058P15Rik, Gucd1, 4930528P14Rik, Tmem151a, Ccdc181, Atpaf2, Gm14968, Gm12434, Tmem177, Ggt6, Kctd3, Fam184a, 4930556N13Rik, Gm15322, 4930474N09Rik, 4930455D15Rik, F630042J09Rik, 1700012E03Rik, K230015D01Rik, Gm16087, Gm2848, Gm3696,
Actl11, 2310043L19Rik, Ints9, Gm12914, Fam53b, Tmem45a2, Nipsnap3a, Gm12530, Gfy, 4930478L05Rik, Vmn1r173, Tmem141, 5830416I19Rik, 9530097N15Rik, Dnajc5g, 1810049J17Rik, 4930407G08Rik, Arl10, Dipk2a, Fam187b, Gm11844, Fam81b, E330033B04Rik, Gm10778, Krt26,
Gm15178, Tmem210, 4932441J04Rik, Itih5, 2900092C05Rik, Lrrc10b, Magea2, Them7, Gm12744, 8030442B05Rik, Coa4, A230028O05Rik, Pgpep1l, Gm10435, BC031361, 4930448F12Rik, Miso1, Tro, Gm13327, 4930545L23Rik, Troap, Teddm2, Galntl5, 4732463B04Rik, Tti2,
Kctd18, Dnah2os, Prob1, Snord90, Pate9, Gm15736, 1700126A01Rik, BC030500, Pramel3e, Gm14120, D830025C05Rik, Gm10475, Vps13d, Tapt1, Spata31d1c, Efr3b, Gm15340, Klhdc8a, Vmn1r72, Atraid, Ints12, Reps2, Tmed8, Gm12068, Prb1b,
Xlr, Cracr2b, Ndufaf8, Teddm1a, Cutal, D930019O06Rik, Tex13c1, 2510039O18Rik, Gm12364, Gm6150, Prr19, Pkhd1l1, Cfap77, Krtap10-24, Gm6213, Zc2hc1c, Gm12089, Gnb1l, Vwa3b, BC035947, 1700091H14Rik, Fbxo47, Rbis, Gm12766, Gm15410,
Gm13388, 9530026F06Rik, Luzp2, Gm5565, Rdm1, Lrp12, Asphd2, Ttc23l, Tmem59l, Tmcc2, Dcaf10, Gm11412, Asb18, A130023I24Rik, 4930533P14Rik, Cmip, B930095G15Rik, A330087D11Rik, Dcdc2b, Gm12249, Gm10389, Gm14223, Fam228b, 2610318N02Rik, 4930509G22Rik,
Gm14742, Gm16538, Tma7, Ttc41, Mfsd8, 1700030E10Rik, Gm11723, D8Ertd738e, 2410080I02Rik, 6430548M08Rik, Faiml, Fam184b, Avpi1, Gm13497, Gm16063, Ccdc194, F730035P03Rik, Gpr137c, E130018O15Rik, Ndufb11, 6820426E19Rik, 2410003L11Rik, Gm11532, Krtap4-7, 4930448H16Rik,
Gm15537, 4930535E02Rik, Vmn1r90, Gm15718, 7330404K18Rik, Fam236e, 2310081O03Rik, Gm13790, A730045E13Rik, R3hdml, Gm10584, Pramel12, 4930579J19Rik, AU040320, Tmem275, Tmem254, Slfnl1, 4930552N02Rik, Pcnx1, Arhgap36, Vps8, Kti12, Mroh5, R3hdm4, Gm13647,
Gm3685, Lrrc7, Tmem68, Gm15558, Sros1, Gm14453, Platr7, Gm16346, Trav4-2, Trp53i11, Gm12865, 4930403D09Rik, Pradc1, 4930449E18Rik, Faap100, C130013H08Rik, C030006K11Rik, Cd55os, Bcas3os2, Gm567, 4930524C18Rik, Gm15419, Ankrd48, Cmtm4, 1700111N16Rik,
Tspear, Gm15818, Prr14l, Armc5, Gm15337, A330070K13Rik, Mup13, Speer4f2, Ccdc7a, 1700012J15Rik, Krtap31-3, Drc1, Gm14951, Gm11884, Krtap13-21, Tmem102, 2210404E10Rik, Plxna4os2, Niban3, Gm11725, Vmn1r60, Tmem248, Gm13346, Lyset, Defb30,
Card6, Gm13001, 9030616G12Rik, 1700056N10Rik, Gm10248, Gm15809, Gm2061, Snord68, Spring1, Rfesd, Gm14089, A330043C09Rik, Gm12410, 1810065E05Rik, Itpr3os, Spata31g1, Gm13049, Ccdc9, Sycp2l, Gm15917, 1700030O20Rik, Gm815, Sspnos, E130111B04Rik, Fbxo48,
Snord1a, Tex2, A930013F10Rik, 2810404F17Rik, Gm12301, Speer4b, Gm1715, Notumos, Gm9484, Gm15918, Faddos, Gm13618, 4930577N17Rik, Tmem221, Gm839, Ahdc1, Syce1l, Snord67, Cfap61, Cped1, Gm14744, Ccdc90b, 1700016B01Rik, Pxdc1, Gm13028,
Gm12154, Gm94, Gm11337, Sec16b, I730028E13Rik, Lamp3, Fam171b, 1700012I11Rik, 1700086P04Rik, 4930571K23Rik, 4931413I07Rik, Gm12730, Gm3371, Cmc1, 6030442K20Rik, 4933400B14Rik, Tmem87a, Dthd1, Atp5mj, Fam169b, 4930529L06Rik, 1700051A21Rik, Snrnp27, Faxc, Smg8,
Rtl5, Gm14243, Tram1l1, Ankmy1, 9430015G10Rik, Igkv4-71, Ntpcr, Cmss1, Trav13d-1, Fbxo21, Snora17, Nup210l, 6430503K07Rik, Gm527, Gm16036, Gm7694, Gm14180, Vwde, A630077J23Rik, 4930533B01Rik, Gm12426, 1700094M24Rik, 4933411E06Rik, Lcn10, Ribc2,
Apof, 1700047L14Rik, A630073D07Rik, Gm11753, G6bos, Psg20, Znhit3, 4930433B08Rik, 1700021L23Rik, St7l, Gm13008, Gm16045, Gm15591, 2210414B05Rik, 4930555K05Rik, Chic1, Cfap74, Snora3, Spaca6, D17H6S53E, Cuedc2, 9330198I05Rik, 4933438A12Rik, Fbxo39, Tex28,
Gm11791, Rsph3a, Gm15627, F830045P16Rik, Wdr17, A230108P19Rik, Wdr74, Cenpv, Lrriq1, Gm12523, 4930431F10Rik, Jagn1, Sowahb, 1700061I17Rik, Cfap119, Spata1, Speer4a1, 4930567J20Rik, 4930412B13Rik, Trav19, 5430440P10Rik, Tmem80, Ankrd63, 1810007D17Rik, Lsm12,
Smim9, 1700022N22Rik, Fam3d, Psg21, 4933402N03Rik, Rsu1, Scgb2b19, 1700048F04Rik, Tmem91, Gm15941, 2310022A10Rik, Fam228a, Tasl, Tcstv2a, Ifrd2, Btbd35f14, 2310044K18Rik, Pabpc4l, Misp3, 5930403L14Rik, Disp3, Tmem233, Fam174a, Gm12600, Asnsd1,
Gm13620, Cfap69, 5730409E04Rik, Bricd5, Gm15742, Tmem45a, Sdhaf3, 7420701I03Rik, Gm14170, Ankrd34c, BC030343, 1700081H04Rik, 1700001K23Rik, Rep15, Fsip2l, 1700061E18Rik, Gm15987, Gm15082, Gm16268, Fam174b, Smlr1, Fam120c, Ubl4b, Gm2560, Fam181a,
Gm13716, Polr2m, Rhox3g, Ankrd34b, Tmem51, Dytn, Orm3, Snord66, Ccdc40, Ceacam19, Gm12862, 4931406H21Rik, 4932413F04Rik, Fam227a, G630055G22Rik, Ccdc191, U2surp, Ino80d, A830035O19Rik, 2210416O15Rik, Gm15473, 4921531C22Rik, Gm13362, Mkrn2os, C920006O11Rik,
Lrch2, AU022793, 1700024B18Rik, 4930458A03Rik, 1010001B22Rik, Eipr1, Pramel35, Gm13816, 4933413C19Rik, 2410137M14Rik, Lce1h, Ergic1, Psmd12, Mdn1, 1700040F17Rik, Wdsub1, Etfrf1, AI593442, Gm57858, Pcdhga10, Nrm, Krtap9-20, Dnajc5b, Gm826, Fam124b,
AV064505, Gm10830, Sh2d7, Cox6c, Gm16146, Gm15418, 4930563E18Rik, Ttc22, Gm10862, Tbrg1, Cfap68, 6530402F18Rik, Msantd5f1, Zfp142, Hnrnpul2, Lypd4, Gm6117, 1700001G17Rik, Izumo3, Ms4a6d, BB031773, Gm11626, Scarna6, C330018D20Rik, Ccdc142,
Cmtm6, AU015791, Iqank1, Gm12869, D430040D24Rik, Babam1, Gm7073, Gm5935, Ccdc157, 4930592A05Rik, Cldn34b2, 3110015C05Rik, A930003A15Rik, Gm13070, Gm13536, Snora44, AI849053, Prr16, Gm11217, Speer4c1, Gm6121, C030023E24Rik, 1700066N21Rik, Gm10631, Klhl5,
6030440G07Rik, Catsperq, Gm2309, Gm16015, Ccdc163, Gm15478, Nol7, Gm1627, 4930545L08Rik, Plekhg6, Gm10660, E130101E03Rik, 1700024G13Rik, Gm13030, 4930486I03Rik, Gm13236, Fam177a, Fbxw13, Gm13595, Litchi, Gm15556, Ankrd34a, Gm16048, 4930433I11Rik, Ms4a4d,
Tmem69, Gm16058, Smim24, Odr4, Gm10550, Entrep3, Apol11b, Gm13270, Ankrd65, 4930529I22Rik, Vmn1r170, Gm12145, Cnep1r1, Tceanc2, Cimip5, 1200007C13Rik, Pate5, Gm11614, Snora70, A230083G16Rik, Trav9-4, Tex54, C230034O21Rik, A930011G23Rik, Tcaim,
Herpud2, Tex53, 4930518J21Rik, 1700067G17Rik, 1700019A02Rik, Nlrp4b, Acp7, 8030474K03Rik, Scarna3a, Snord88c, Jade3, Gm6566, Cdpf1, Gm13031, 1700096P03Rik, Pcdhb4, Tex52, Jakmip2, 5330439A09Rik, Gm14642, Cfap206, Gm1600, Gm11670, Cfap43, Mllt11,
B430319G15Rik, Qtman, 2810425M01Rik, Plekhh1, Gm10538, Ankrd44, Fbxo33, 4930555M17Rik, Nrsn2, Caskin2, 1700017J07Rik, Morc4, 4933406J09Rik, B020014A21Rik, 1700095J03Rik, Dnmt3aos, Oosp3, Gm15124, A430035B10Rik, 1700125G22Rik, Trappc8, Ttc9c, Gm16217, Tlnrd1, Dcpp2,
Gm15356, Armc8, Armh2, C330018A13Rik, 4930586N03Rik, Rtl9, Gm12866, Krtap5-5, Ankrd39, Spink14, D730045A05Rik, Gm11376, Mup15, Pramel27, 4930557K07Rik, 4930515L03Rik, 4930518J20Rik, 4931420L22Rik, A530088E08Rik, Smim22, Gm12974, Gm12735, Vmn1r152, Gm13383, Gm16174,
Parpbp, Trav6-3, 0610030E20Rik, Otoa, 4933408N05Rik, Kctd16, Prr9, Gimd1, Gm6760, 1700025C18Rik, Misfa, Gm11630, Pramel23, 4933402J15Rik, Tescl, Capsl, Snord21, 4930439D14Rik, Ebpl, Rasl10a, Kbtbd3, Maged2, Cd101, Bpifb4, 4930471D02Rik,
Thap3, Ankrd11, Ttc33, Spryd4, Krtap10-25, Susd2, A630035G10Rik, Fbxo36, 4930559C10Rik, F730035M05Rik, Opalin, Gm3294, 2700070H01Rik, Cpn2, Amn1, Rlig1, Tmem117, Gm16034, Cd300ld2, Gm13707, Gm11431, 4930558J18Rik, Gm13173, Yjefn3, Klhl29,
Gm14232, Cep76, Adam20, 4930577H14Rik, Gm4779, Gins3, 4921517D22Rik, Gm454, Pdcd7, Gm11525, Fam98c, Rccd1, Gm15647, Vmn1r1, Ctxn2, Gm13986, Gm15354, Gm15723, E330020D12Rik, Snhg9, 4930588K23Rik, Gm13389, 4930469K13Rik, Krtap10-10, Rhox4f,
Gm15584, Phf11c, Prr13, Ogfod3, Fchsd1, Tmem256, Btbd35f6, 2610028H24Rik, Apol9a, Ube4bos3, Gm11232, Vmn1r20, Yipf2, Gm16085, 4930413M19Rik, 2310016D03Rik, Fam53a, Gm4861, Cdca7, Catsperh, Odf2l, 4930483K19Rik, Ccdc185, Ms4a18, Rprm,
D030028A08Rik, Actmap, Mucl3, Krtap4-20, Ints6l, Gm15046, Gm14715, 1700111E14Rik, Nckap5los, Lypd9, 4931403E22Rik, Magix, 1700001G11Rik, 1700021P04Rik, Lca5l, 1810008B01Rik, Romo1, 1700025N23Rik, Apon, 4930504C09Rik, 4933422A05Rik, Gm13605, B230217O12Rik, Teddm1b, Gm10687,
Cfap184, Nub1, Ttc6, Gm13054, 1700018L02Rik, 4930524B15Rik, Asb11, 1700063A18Rik, 4930470H14Rik, Depdc1b, Gm15597, A530076I17Rik, Vmn1r112, Vmn1r62, 5031425F14Rik, 4933416M06Rik, Pianp, Lce3d, 1700014B07Rik, Tmem202, Xkr7, Ankrd28, Arl15, Gm15107, Tmco2,
Edrf1, Zfp120, Gm13572, Ccdc82, Gm16565, Gm11264, Xkr6, Srst, G630030J09Rik, Ms4a6b, 4930519G04Rik, Mrpl30, Caap1, Borcs5, 4930588G17Rik, 2310020H05Rik, 4933417D19Rik, Itfg2, 1700001N15Rik, Gm15414, Dcdc2c, Dram2, Lage3, Ccdc85c, Scarna10,
Gm1667, Gm11712, Cldn34c3, AW121686, Vmn1r64, Cfap70, Gm12022, Pate13, 1700104L18Rik, Gm13799, Speer1i, Gm3970, Skic3, 5730522E02Rik, Gm14291, Wscd1, 4930452A19Rik, Gm14273, Scgb1b3, Zng1, BC055402, Matcap1, Apol11a, Yipf3, Greb1l,
Pogk, A230070E04Rik, Atosa, Thnsl1, Gm11738, R3hcc1l, Xkr5, Gm12860, Ubfd1, 2210008F06Rik, Tcstv1a, Gm15990, Prrg1, Izumo2, Borcs8, Xlr3a, Gm14244, 4933402C05Rik, 4930479D17Rik, 9530036M11Rik, Gm16568, A830018L16Rik, Fhip1b, 1700121L03Rik, Gm4409,
2010110E17Rik, Mbd3l2, Spmip8, Gm5608, Gm13752, 4930519K11Rik, Dcaf17, Gm16214, 1700063H04Rik, Cilp, Rwdd3, Tbrg3, Mir17hg, Ddias, Ccdc3, Epg5, E230025N22Rik, Fam162a, 9130604C24Rik, Trpc5os, Kncn, Tmem214, Defb18, Igkj3, Gm12415,
Spata31e4, A230083N12Rik, 1700044C05Rik, Snord43, Frey1, Prr35, 9530052C20Rik, Prr22, Commd5, Gm14703, Gm10985, Gm15461, Snord70, Lcn8, Gm11729, 2810404M03Rik, 4930551L18Rik, 1700003L19Rik, Lmbrd2, 1700112M02Rik, Pnisr, Bend2, Ehbp1l1, Gm10710, Erv3,
Gm16160, A030014E15Rik, Uqcc2, Vmn1r179, Vps51, Ribc1, Vwc2l, Gm11749, 4933432G23Rik, 2310074N15Rik, Gm4755, Trav13-4-dv7, Proser2, Lancl3, Lysmd1, Gm13584, Sccpdh, Acyp1, B830042I05Rik, Tldc2, A530095I07Rik, Galnt15, Izumo4, 2410021H03Rik, Gm11365,
Cdc123, Eva1c, Lsmem1, Pramel53, Rp1l1, Fam78b, Krtap4-16, Klhdc9, Gm15883, Gm3409, Ccdc177, Gm14114, 6330411D24Rik, Gm10775, Lce6a, Wdr86, Gm11734, Medag, Gm14275, Snord85, Hyls1, Eddm3b, Slain2, Snord71, Gm16092,
Gm16323, Gpatch2, 1700008J07Rik, Gm14664, 1700015C15Rik, 8430422H06Rik, C030007H22Rik, Gm4265, 9330185C12Rik, 4930405J17Rik, Tchp, Krtap3-3, Scgb2b7, Gm13371, Gm7437, Cnbd1, Snord11, Gm15577, A930024E05Rik, 9330160F10Rik, Rhno1, Gm16537, Cnpy1, Gm10558, Slfn4,
4921524J17Rik, Scaper, Snord111, Lrrc37, Acap1, Letm2, Gm12236, Kbtbd11, 4930512P04Rik, Lcn11, Vmn1r171, Gm10135, Gm10153, Spata19, Snord65, Vmn1r120, 2310011J03Rik, Isoc2b, Fam107b, Hopxos, Brox, Kank2, Mnmip1, 1700026J14Rik, Spire1,
Speer4c2, Msantd4, Fgf2os, Shisal2b, Gldnos, 4930573H18Rik, Xlr4a, Rap1gapos, Ankdd1a, Cabp7, Igfl3, Gm12279, Tmem72, Rad51ap2, Krtap10-29, D130051D11Rik, Tex35, 4930595L18Rik, Sbsn, Ppifos, Phf7, Gm11646, Gm14827, 4921539E11Rik, Gm12979,
Gm3455, Pramel19, B230344G16Rik, 1700025K24Rik, Particl, Fmc1, Snord22, 4930401O12Rik, Efcc1, Ccdc116, A330009N23Rik, Srrm3, 4930549C15Rik, Gm11752, Trappc11, 2010009K17Rik, 1700108N11Rik, Sec14l5, Gm15099, Tmem14a, 9530052E02Rik, 9930012K11Rik, Rusc2, Gm15592, Cnfn,
Gm15947, C030016D13Rik, Ceacam5, Ndufb11b, Iqcn, Gm11840, Gm12280, Scgb2b26, Gm13206, Gm15841, Dsn1, Nkg7, Leng1, Capstert, Ighv1-62-1, D430018E03Rik, 2610528J11Rik, Rspo4os, Igflr1, Fer1l4, Scarna17, Kdf1, Tex30, Pramel22, Gm3896,
Gm16291, 1700040D17Rik, Gm14372, Gm16143, CK137956, 2210409D07Rik, Gm13470, 4930507D10Rik, Fam168b, Xlr3c, Mettl24, Vmn1r56, Gm15271, Fbxw14, Mageb4, Fam240a, Gm16004, Pramel45, Gm15910, 4930401C15Rik, Haus1, Gm15445, BB557941, 9430093N23Rik, Shld2

Identifier: GO:0003674
Synonyms: molecular function
Child terms with annotated genes: cytoskeletal motor activity (112); catalytic activity (5648); signal sequence receptor activity (18); structural molecule activity (901); transporter activity (1237); binding (14387); electron transfer activity (51); antioxidant activity (77); cargo receptor activity (84); protein folding chaperone (81); translation regulator activity (61); nutrient reservoir activity (4); molecular transducer activity (2585); molecular adaptor activity (1313); molecular function regulator activity (2524); molecular carrier activity (311); transcription regulator activity (1718); general transcription initiation factor activity (48); molecular sequestering activity (113); molecular template activity (2); fusogenic activity (43); ATP-dependent activity (600); RNA folding chaperone (7); protein-containing complex destabilizing activity (19); protein-containing complex stabilizing activity (9); pore-forming activity (41); membrane destabilizing activity (7); molecular tag activity (13); membrane bending activity (3); translation factor activity (83)
